GNRHR2 (Homo sapiens): relations recorded in MSigDB transcription factor motif sets

GNRHR2 has its expression controlled by ELF2; HSF2; NFE2; NR1H3; RXRB; ZBTB14.